fungal-type cell wall polysaccharide biosynthetic process
Candida albicans SC5314, Gene Ontology annotations

The chemical reactions and pathways resulting in the formation of the polysaccharides which make up the fungal-type cell wall.

Identifier: GO:0051278
Parent terms: is a cell wall polysaccharide biosynthetic process; is a fungal-type cell wall polysaccharide metabolic process; part of fungal-type cell wall biogenesis
Child terms with annotated genes: beta-1,2-oligomannoside biosynthetic process (2); fungal-type cell wall beta-glucan biosynthetic process (8)
Aspect: biological process
Evidence codes: IBA biological aspect of ancestor; IDA direct assay; IMP mutant phenotype

Genes annotated directly (13):
- CWH41 (Cwh41p): acts upstream of or within, IMP PMID:17933909
- GSC1 (1,3-beta-glucan synthase): involved in, IBA
- GSL1 (Gsl1p): involved in, IBA
- GSL2 (Gsl2p): involved in, IBA
- MNN41: acts upstream of or within, IDA PMID:29163439
- MNN42: acts upstream of or within, IDA PMID:29163439
- MNN43: acts upstream of or within, IDA PMID:29163439
- MNN44: acts upstream of or within, IDA PMID:29163439
- MNN45: acts upstream of or within, IDA PMID:29163439
- MNN46: acts upstream of or within, IDA PMID:29163439
- MNN47: acts upstream of or within, IDA PMID:29163439 | involved in, IBA
- MNS1 (mannosyl-oligosaccharide 1,2-alpha-mannosidase): acts upstream of or within, IMP PMID:17933909
- ROT2 (glucan 1,3-alpha-glucosidase ROT2): acts upstream of or within, IMP PMID:17933909

Further genes annotated to more specific terms (9):
- PGA5 (1,3-beta-glucanosyltransferase)
- PGA4 (1,3-beta-glucanosyltransferase)
- PHR1 (Phr1p)
- BMT1 (Bmt1p)
- PHR3 (1,3-beta-glucanosyltransferase)
- SMI1 (Smi1p)
- PHR2 (1,3-beta-glucanosyltransferase)
- BMT3 (Bmt3p)
- SMI1B (Smi1bp)
